Transcription factor: NCOR2 (nuclear receptor corepressor 2) (part 2 of 3)
Species: Homo sapiens
Database: TFLink, small- and large-scale evidence

Targets, continued:
GPR21, GPR25, GPR35, GPR39, GPR82, GPRC5A, GPRC5C, GPS1, GPS2, GPSM2, GPSM3, GPT, GPT2, GPX1, GPX4, GRAMD2B, GRB2, GRB7, GREB1L, GRHL1, GRHL2, GRHL3, GRIA2, GRID2IP, GRIFIN,
GRIK2, GRIN2B, GRIP1, GRK2, GRK4, GRK5, GRK6, GRM6, GRSF1, GRXCR2, GSAP, GSDMD, GSDME, GSE1, GSK3A, GSK3B, GSKIP, GSN, GSPT1, GSR, GSS, GSTCD, GSTK1, GSTO1, GSTP1,
GTF2A2, GTF2B, GTF2F2, GTF2H4, GTF2H5, GTF2I, GTF2IRD1, GTF3A, GTF3C1, GTF3C2, GTF3C5, GTF3C6, GTPBP1, GTPBP2, GTPBP3, GTPBP8, GTSE1, GTSF1, GTSF1L, GUCA2A, GUCA2B, GUCD1, GUCY1A1, GUCY2C, GUF1,
GULP1, GUSB, GVQW3, GXYLT1, GYS1, H1-0, H1-10, H1-2, H1-4, H2AC11, H2AC14, H2AC18, H2AC20, H2AC21, H2AC25, H2AC6, H2AC7, H2AX, H2AZ1, H2AZ2, H2BC11, H2BC12, H2BC13, H2BC14, H2BC15,
H2BC17, H2BC21, H2BC26, H2BC4, H2BC5, H3-3A, H3C1, H4C1, H6PD, HAAO, HACD2, HACE1, HACL1, HACL2, HADH, HADHA, HADHB, HAGHL, HAND1, HARBI1, HAS3, HASPIN, HAUS4, HAUS6, HAUS8,
HAX1, HBEGF, HBP1, HBS1L, HCFC1R1, HCK, HCN3, HCST, HDAC1, HDAC10, HDAC11, HDAC2, HDAC3, HDAC4, HDAC5, HDAC7, HDAC9, HDDC2, HDGF, HDGFL2, HDHD2, HDHD3, HDHD5, HDLBP, HEATR5A,
HEBP2, HECTD1, HECTD4, HEG1, HELB, HELQ, HELZ, HEMGN, HEMK1, HEMK2, HERC1, HERC2, HERC3, HERC4, HERPUD1, HERPUD2, HES1, HES4, HEXB, HEXD, HEXIM1, HEXIM2, HEY1, HEY2, HGS,
HHLA2, HIBADH, HIBCH, HIF1A, HIF1AN, HIF3A, HIGD1A, HIGD1B, HIGD2B, HIKESHI, HINFP, HINT2, HINT3, HIP1R, HIPK3, HIRA, HIRIP3, HIVEP1, HJURP, HJV, HKDC1, HLA-DMA, HLA-DMB, HLCS, HM13,
HMBOX1, HMBS, HMCES, HMG20A, HMGA1, HMGB1, HMGB2, HMGCL, HMGCS1, HMGN1, HMGN4, HMGN5, HMOX1, HMOX2, HNF1A, HNF1B, HNF4A, HNF4G, HNMT, HNRNPA0, HNRNPA1, HNRNPA2B1, HNRNPAB, HNRNPD, HNRNPDL,
HNRNPF, HNRNPH1, HNRNPH2, HNRNPH3, HNRNPK, HNRNPL, HNRNPLL, HNRNPR, HNRNPU, HNRNPUL1, HNRNPUL2, HNRNPUL2-BSCL2, HOATZ, HOMER1, HOMEZ, HORMAD2, HOXA10, HOXA13, HOXA4, HOXA7, HOXA9, HOXB4, HOXB6, HOXC10, HOXC6,
HOXD8, HOXD9, HP1BP3, HPCAL1, HPDL, HPF1, HPGD, HPS3, HR, HRAS, HRCT1, HRH1, HRNR, HROB, HS3ST1, HS3ST5, HSBP1L1, HSCB, HSD11B1L, HSD11B2, HSD17B12, HSD17B3, HSD17B4, HSD17B6, HSD17B7,
HSDL1, HSP90AA1, HSP90AB1, HSP90B1, HSPA12A, HSPA14, HSPA1A, HSPA1B, HSPA4, HSPA4L, HSPA5, HSPA8, HSPA9, HSPB1, HSPB6, HSPBP1, HSPD1, HSPE1, HSPE1-MOB4, HSPG2, HTD2, HTR3A, HTR3B, HTR3E, HTR4,
HTRA2, HTRA4, HUS1, HVCN1, HYAL2, HYAL3, HYCC1, HYI, HYLS1, IAH1, IARS2, IBA57, IBTK, ICAM1, ICAM2, ICAM3, ICAM5, ICE1, ICE2, ID1, ID2, ID3, IDH1, IDH2, IDH3B,
IDH3G, IDI1, IDNK, IDUA, IER2, IER3, IER3IP1, IER5, IFFO1, IFFO2, IFI16, IFI27, IFI30, IFI35, IFI44, IFNA2, IFNAR1, IFNAR2, IFNGR1, IFNGR2, IFNLR1, IFRD1, IFRD2, IFT122, IFT172,
IFT20, IFT25, IFT27, IFT38, IFT46, IFT52, IFT54, IFT57, IFT74, IFT80, IFT81, IFT88, IGDCC3, IGF1, IGF1R, IGF2, IGF2BP2, IGF2BP3, IGFBP4, IGFBP6, IGFL2, IGFL4, IGFLR1, IGHD, IGHMBP2,
IGHV3-74, IGKC, IGKV1D-8, IGKV4-1, IGLJ6, IGLV10-54, IGLV3-16, IGLV3-25, IGLV6-57, IGLV7-46, IGSF23, IGSF8, IGSF9, IHH, IK, IKBIP, IKBKE, IKBKG, IKZF2, IKZF3, IKZF4, IKZF5, IL10, IL10RB, IL12B,
IL12RB1, IL13RA1, IL15, IL16, IL17C, IL17RB, IL17RC, IL17RE, IL18, IL18R1, IL1R2, IL20RA, IL21R, IL22RA1, IL23A, IL23R, IL32, IL36A, IL36RN, IL40, IL4I1, IL4R, IL5, IL7, ILDR1,
ILF3, ILK, IMMT, IMP3, IMP4, IMPA1, IMPA2, IMPACT, IMPDH1, IMPDH2, IMPG2, INAFM2, INAVA, INCENP, INF2, ING1, ING2, ING4, ING5, INHBA, INIP, INKA1, INKA2, INO80, INO80B,
INO80B-WBP1, INO80C, INPP4B, INPP5A, INPP5D, INPP5J, INPPL1, INSIG1, INSL3, INSR, INTS1, INTS10, INTS11, INTS12, INTS13, INTS14, INTS15, INTS3, INTS4, INTS5, INTS6, INTS9, IP6K1, IP6K2, IPMK,
IPO11, IPO4, IPO5, IPO8, IPO9, IPPK, IQANK1, IQCC, IQCE, IQCK, IQCN, IQGAP1, IQGAP2, IQGAP3, IRAG2, IREB2, IRF1, IRF2, IRF2BP2, IRF2BPL, IRF3, IRF7, IRF8, IRGQ, IRS1,
IRS2, ISG15, ISG20, ISG20L2, ISL1, ISL2, ISM1, IST1, ISY1, ITFG1, ITFG2, ITGA11, ITGA3, ITGA4, ITGA5, ITGA6, ITGA7, ITGA9, ITGAE, ITGAL, ITGAV, ITGB1, ITGB1BP1, ITGB4, ITGB5,
ITGB7, ITGB8, ITM2C, ITPKB, ITPR1, ITPR2, ITPR3, ITPRID2, ITPRIP, ITPRIPL2, ITSN1, ITSN2, IVNS1ABP, IWS1, IZUMO4, JADE1, JADE2, JAG1, JAK2, JAK3, JAML, JAZF1, JCHAIN, JDP2, JMJD1C,
JMJD4, JMJD6, JMJD7, JMJD8, JMY, JOSD2, JPH1, JPT1, JRK, JRKL, JSRP1, JUN, JUNB, JUND, JUP, KANK1, KANK2, KANSL1, KANSL1L, KANSL2, KANSL3, KARS1, KAT2B, KAT5, KAT6A,
KAT6B, KAT7, KAT8, KATNAL2, KAZALD1, KAZN, KBTBD11, KBTBD2, KBTBD4, KBTBD7, KCMF1, KCNA6, KCNAB1, KCNAB2, KCNC3, KCNG3, KCNH2, KCNH7, KCNH8, KCNIP3, KCNJ11, KCNJ16, KCNJ2, KCNJ5-AS1, KCNK12,
KCNMB2, KCNMB3, KCNN3, KCNQ1, KCNRG, KCNT1, KCNT2, KCNV1, KCTD1, KCTD10, KCTD13, KCTD14, KCTD17, KCTD2, KDF1, KDM1A, KDM2A, KDM2B, KDM3A, KDM3B, KDM4B, KDM4C, KDM4D, KDM5A, KDM5B,
KDM5C, KDM6B, KDM7A, KDM8, KDSR, KEAP1, KERA, KHDC4, KHDRBS1, KHDRBS3, KHK, KHNYN, KIAA0040, KIAA0232, KIAA0319, KIAA0319L, KIAA0513, KIAA0586, KIAA0753, KIAA0825, KIAA1217, KIAA1549, KIAA1671, KIAA1958, KIAA2013,
KICS2, KIF11, KIF13A, KIF13B, KIF14, KIF16B, KIF17, KIF18B, KIF1B, KIF20A, KIF20B, KIF21A, KIF22, KIF27, KIF2C, KIF3A, KIF3B, KIF4A, KIF5B, KIF9, KIFAP3, KIFC2, KIN, KIRREL1, KIZ,
KLC1, KLC2, KLF10, KLF13, KLF14, KLF16, KLF18, KLF3, KLF4, KLF5, KLF6, KLF7, KLHDC10, KLHDC2, KLHDC3, KLHDC4, KLHDC7A, KLHDC8B, KLHL12, KLHL14, KLHL17, KLHL18, KLHL20, KLHL22, KLHL23,
KLHL24, KLHL26, KLHL27, KLHL28, KLHL3, KLHL32, KLHL42, KLHL5, KLHL6, KLHL7, KLHL9, KLK1, KLK10, KLK3, KLK4, KLK6, KLLN, KLRC4, KLRC4-KLRK1, KLRF2, KLRK1, KMO, KMT2A, KMT2B, KMT2C,
KMT2D, KMT2E, KMT5B, KMT5C, KNL1, KNOP1, KNSTRN, KNTC1, KPNA1, KPNA2, KPNA4, KPNB1, KRABD2, KRABD5, KRAS, KRCC1, KRIT1, KRR1, KRT15, KRT18, KRT23, KRT25, KRT8, KRT80, KRT86,
KRT9, KRTAP4-1, KRTAP4-3, KRTCAP2, KSR1, KSR2, KTI12, KTN1, KYAT1, KYAT3, L3MBTL2, LACTB, LAD1, LAMA3, LAMA4, LAMB2, LAMB3, LAMB4, LAMC1, LAMP1, LAMTOR2, LAMTOR3, LAMTOR5, LANCL2, LARGE1,
LARP1B, LARP4, LARP7, LARS2, LAS1L, LASP1, LAT, LAT2, LAX1, LBR, LBX2, LCA5L, LCE2B, LCK, LCMT2, LCN12, LCN15, LCOR, LCORL, LCP1, LDAF1, LDB1, LDB2, LDHA, LDHD,
LDLR, LDLRAD4, LDLRAP1, LEAP2, LEKR1, LEMD1, LEMD2, LENG8, LEO1, LEPR, LEPROT, LEPROTL1, LETM1, LETMD1, LEUTX, LFNG, LGALS1, LGALS3, LGALS4, LGALS8, LGALS9, LGALSL, LGR4, LGR5, LHPP,
LHX2, LIAT1, LIF, LIG1, LIG4, LILRB1, LILRB4, LIMA1, LIMD1, LIMD2, LIME1, LIMK2, LIMS1, LIMS2, LIN28A, LIN54, LIN7C, LIN9, LINC02693, LIPA, LIPE, LIPG, LIPT1, LIPT2, LIX1L,
LLGL2, LMAN1L, LMAN2, LMBRD1, LMF1, LMLN, LMNA, LMNB1, LMNB2, LMNTD1, LMNTD2, LMO2, LMO4, LMO7, LMTK1, LNP1, LNPEP, LNX1, LNX2, LOC112694756, LOC645967, LOC730098, LONP1, LONP2, LONRF1,
LOX, LOXHD1, LOXL2, LOXL4, LPAR4, LPAR6, LPCAT1, LPCAT3, LPCAT4, LPGAT1, LPIN1, LPIN3, LPP, LPXN, LRATD1, LRATD2, LRBA, LRCH1, LRFN4, LRIF1, LRIG1, LRIG2, LRIG3, LRP1, LRP10,
LRP2BP, LRP3, LRP5, LRP8, LRPAP1, LRPPRC, LRRC1, LRRC14, LRRC17, LRRC19, LRRC20, LRRC23, LRRC27, LRRC31, LRRC32, LRRC34, LRRC36, LRRC37A3, LRRC40, LRRC42, LRRC45, LRRC49, LRRC4C, LRRC56, LRRC58,
LRRC63, LRRC66, LRRC69, LRRC73, LRRC75A, LRRC8A, LRRC8B, LRRC8C, LRRC9, LRRFIP2, LRRIQ3, LRRIQ4, LRRK1, LRRK2, LRSAM1, LRTOMT, LRWD1, LSG1, LSM1, LSM11, LSM14A, LSM14B, LSM5, LSM7, LSM8,
LSP1, LSR, LTA4H, LTAP1, LTB4R, LTB4R2, LTBP1, LTBP3, LTBP4, LTK, LTN1, LUC7L, LUC7L2, LUC7L3, LURAP1, LUZP1, LY6G6D, LY6G6E, LY6K, LY86, LY9, LYL1, LYPD3, LYPD6B, LYPLA1,
LYPLA2, LYPLAL1, LYRM2, LYRM4, LYRM7, LYSMD1, LYSMD4, LYST, LZIC, LZTR1, LZTS1, LZTS2, MAB21L3, MAB21L4, MACC1, MACF1, MACIR, MACO1, MACROD1, MACROD2, MACROH2A1, MAD1L1, MAD2L1, MAD2L1BP, MADCAM1,
MADD, MAEA, MAF1, MAFF, MAG, MAGEC3, MAGED1, MAGI1, MAGI2, MAGI3, MAGOH, MAGOHB, MAIP1, MAK, MAK16, MALL, MALRD1, MALT1, MAMDC4, MAML3, MAN1A1, MAN1A2, MAN1B1, MAN2A1, MAN2A2,
MAN2C1, MANBAL, MANEAL, MAP1LC3A, MAP1LC3B, MAP1LC3B2, MAP2K2, MAP2K3, MAP2K5, MAP2K6, MAP2K7, MAP3K1, MAP3K11, MAP3K12, MAP3K13, MAP3K2, MAP3K20, MAP3K21, MAP3K3, MAP3K4, MAP3K5, MAP3K6, MAP3K7, MAP3K8, MAP4,
MAP4K1, MAP4K3, MAP4K4, MAPDA, MAPK1, MAPK10, MAPK14, MAPK15, MAPK1IP1L, MAPK3, MAPK6, MAPK7, MAPK8IP1, MAPK8IP3, MAPKAP1, MAPKAPK5, MAPKBP1, MAPRE2, MARCHF6, MARCHF7, MARCHF8, MARCHF9, MARCKSL1, MARCOL, MARF1,
MARK2, MARK4, MARVELD1, MARVELD2, MASP1, MASP2, MAST2, MAST3, MAST4, MASTL, MAT1A, MAT2A, MAT2B, MATCAP2, MATN2, MATN4, MATR3, MAVS, MAX, MAZ, MB, MBD1, MBD2, MBD3, MBD4,
MBD5, MBLAC2, MBNL1, MBOAT1, MBOAT2, MBP, MBTD1, MBTPS1, MBTPS2, MC1R, MCCC1, MCCC2, MCEE, MCF2L, MCFD2, MCIDAS, MCL1, MCM10, MCM2, MCM3AP, MCM4, MCM5, MCM6, MCM7, MCM8,
MCM9, MCOLN1, MCPH1, MCRIP1, MCRIP2, MCRS1, MCTP1, MCTP2, MCU, MCUB, MDC1, MDFIC, MDGA2, MDH1B, MDH2, MDM2, MDM4, MDS2, ME2, MEA1, MECR, MED10, MED12, MED13, MED13L,
MED14, MED15, MED16, MED18, MED19, MED20, MED21, MED23, MED24, MED26, MED4, MED8, MED9, MEF2A, MEF2C, MEF2D, MEGF8, MEI4, MEIG1, MEIOC, MEIS1, MELK, MELTF, MEMO1, MEN1,
MEOX1, MEPCE, MEST, MET, METAP1, METAP1D, METRNL, METTL1, METTL13, METTL15, METTL17, METTL18, METTL21A, METTL22, METTL23, METTL25, METTL25B, METTL26, METTL2A, METTL3, METTL9, MFAP3, MFAP3L, MFF, MFN1,
MFN2, MFNG, MFSD11, MFSD12, MFSD6, MGAT1, MGAT4A, MGAT4B, MGAT5, MGLL, MGME1, MGP, MGRN1, MGST1, MGST2, MGST3, MIA2, MIA3, MIB1, MICAL1, MICAL2, MICAL3, MICALL1, MICALL2, MICOS13,
MICU1, MICU2, MID1, MIDN, MIEF1, MIEF2, MIEN1, MIER1, MIER2, MIER3, MIGA1, MIIP, MINDY1, MINDY2, MINDY4, MINK1, MIOS, MIR9-1HG, MIS18A, MIS18BP1, MISFA, MISP, MITD1, MITF, MIX23,
MKI67, MKKS, MKLN1, MKNK2, MKRN1, MKRN2, MKS1, MLEC, MLF1, MLF2, MLH1, MLIP, MLLT10, MLLT3, MLPH, MLXIP, MLYCD, MMAA, MMAB, MMACHC, MMADHC, MME, MMP1, MMP11, MMP14,
MMP15, MMP23B, MMP24, MMP8, MMP9, MMRN1, MMRN2, MMS19, MMS22L, MNAT1, MND1, MNS1, MNT, MNX1, MOB3A, MOB3C, MOCOS, MOCS2, MOG, MOK, MON1A, MON2, MORC3, MORF4L1, MORF4L2,
MORN2, MORN5, MOSPD3, MOV10, MOV10L1, MPC1, MPC2, MPDU1, MPDZ, MPEG1, MPHOSPH10, MPHOSPH6, MPHOSPH8, MPHOSPH9, MPP3, MPRIP, MPV17, MPZL1, MPZL2, MRAS, MRFAP1, MRGPRX3, MRI1, MRM1, MRM2,
MRM3, MRNIP, MROH1, MROH2A, MROH2B, MROH6, MROH7, MROH9, MRPL11, MRPL12, MRPL14, MRPL15, MRPL16, MRPL17, MRPL18, MRPL19, MRPL2, MRPL20, MRPL21, MRPL24, MRPL28, MRPL3, MRPL30, MRPL32, MRPL33,
MRPL34, MRPL35, MRPL36, MRPL37, MRPL38, MRPL40, MRPL43, MRPL44, MRPL46, MRPL48, MRPL49, MRPL50, MRPL51, MRPL52, MRPL53, MRPL54, MRPL57, MRPL9, MRPS10, MRPS11, MRPS14, MRPS15, MRPS17, MRPS18A, MRPS18B,
MRPS18C, MRPS2, MRPS22, MRPS23, MRPS25, MRPS27, MRPS28, MRPS30, MRPS31, MRPS35, MRPS5, MRPS7, MRS2, MRTFA, MRTFB, MRTO4, MS4A1, MS4A14, MS4A7, MSANTD3, MSGN1, MSH2, MSH3, MSH4, MSH5,
MSH6, MSI2, MSL2, MSL3, MSLN, MSLNL, MSMP, MSN, MSR1, MSRA, MSRB2, MST1, MST1R, MSTO1, MSX1, MSX2, MT-CO1, MT-ND2, MT-ND3, MT-ND4, MT-ND4L, MT-ND6, MT1E, MT1F, MT1G,
MT1H, MT1X, MT2A, MT3, MT4, MTA1, MTA2, MTA3, MTAP, MTARC2, MTCH1, MTCL1, MTCL3, MTCP1, MTDH, MTERF3, MTERF4, MTF1, MTF2, MTFMT, MTFP1, MTFR1L, MTFR2, MTG1, MTG2,
MTHFD1, MTHFD1L, MTHFD2, MTHFD2L, MTHFR, MTHFS, MTHFSD, MTIF2, MTIF3, MTLN, MTMR10, MTMR11, MTMR14, MTMR2, MTMR3, MTMR4, MTMR8, MTMR9, MTNAP1, MTOR, MTPN, MTRES1, MTREX, MTRF1, MTRF1L,
MTRNR2L8, MTSS1, MTSS2, MTTP, MTUS1, MTX1, MTX2, MUC1, MUC12, MUC13, MUC2, MUC5AC, MUC5B, MUC6, MUS81, MVB12A, MVB12B, MVD, MVK, MX1, MXD1, MXD3, MXI1, MXRA7, MYADM,
MYBBP1A, MYBL1, MYBL2, MYBPC2, MYC, MYCBP, MYCBP2, MYCL, MYCN, MYD88, MYEOV, MYG1, MYH11, MYH13, MYH2, MYH7B, MYH9, MYL12A, MYL12B, MYL5, MYL6, MYL6B, MYLIP, MYO10, MYO15B,
MYO19, MYO1B, MYO1C, MYO1G, MYO3B, MYO5B, MYO6, MYO7B, MYO9A, MYO9B, MYOCD, MYORG, MYRF, MYZAP, MZB1, MZF1, MZT1, MZT2A, MZT2B, N4BP2, N4BP2L2, N4BP3, NAA15, NAA16, NAA20,
NAA25, NAA30, NAA35, NAA38, NAA40, NAA50, NAA60, NAA80, NAAA, NAALADL2, NAB1, NAB2, NABP1, NACA, NACC1, NADK, NADK2, NAE1, NAF1, NAGK, NAGLU, NAGS, NAIF1, NAMPT, NANOS3,
NANS, NAP1L1, NAP1L4, NAPA, NAPB, NAPG, NAPRT, NARF, NARS1, NARS2, NAT10, NAT9, NAV1, NAV2, NAV3, NBEAL1, NBEAL2, NBL1, NBN, NBPF1, NBPF26, NBR1, NCAPD2, NCAPD3, NCAPG,
NCAPG2, NCAPH, NCBP1, NCBP2, NCBP2AS2, NCBP3, NCDN, NCF2, NCK1, NCKIPSD, NCLN, NCOA2, NCOA3, NCOA4, NCOA5, NCOA6, NCOA7, NCOR1, NCOR2, NCS1, NCSTN, NDEL1, NDFIP2, NDRG1, NDST2,
NDST3, NDUFA10, NDUFA12, NDUFA13, NDUFA2, NDUFA3, NDUFA6, NDUFA8, NDUFA9, NDUFAF1, NDUFAF3, NDUFAF4, NDUFAF5, NDUFAF6, NDUFAF8, NDUFB1, NDUFB10, NDUFB11, NDUFB7, NDUFB8, NDUFB9, NDUFC1, NDUFC2, NDUFC2-KCTD14, NDUFS1,
NDUFS2, NDUFS3, NDUFS4, NDUFS5, NDUFS6, NDUFS7, NDUFS8, NDUFV1, NDUFV2, NEBL, NECAB2, NECAB3, NECTIN1, NECTIN3, NEDD4, NEDD4L, NEDD8, NEDD8-MDP1, NEDD9, NEIL1, NEIL2, NEK1, NEK11, NEK2, NEK5,
NEK6, NEK7, NEK8, NEK9, NELFA, NELFCD, NELL2, NEMP1, NET1, NEU1, NEU2, NEU3, NEURL1, NEURL1B, NEURL2, NEURL3, NEURL4, NF2, NFAT5, NFATC1, NFATC4, NFE2L1, NFE2L2, NFE2L3, NFIA,
NFIB, NFIC, NFKB1, NFKB2, NFKBIA, NFKBID, NFKBIE, NFKBIL1, NFKBIZ, NFRKB, NFS1, NFX1, NFXL1, NFYA, NFYC, NGRN, NHEJ1, NHERF1, NHLRC2, NHLRC3, NHP2, NIBAN1, NIBAN2, NIBAN3, NICOL1,
NID1, NID2, NIF3L1, NIP7, NIPA2, NIPAL1, NIPBL, NIPSNAP1, NIPSNAP2, NIPSNAP3A, NKAP, NKAPD1, NKD1, NKIRAS1, NKTR, NKX2-4, NLRC5, NLRP4, NMB, NME1, NME2, NME3, NME6, NME7, NMNAT1,
NMRAL1, NMRK1, NMT2, NNAT, NOB1, NOC4L, NOCT, NOD1, NODAL, NOL10, NOL11, NOL12, NOL3, NOL4L, NOL6, NOL7, NOL8, NOL9, NONO, NOP10, NOP14, NOP53, NOP56, NOS1, NOS3,
NOSIP, NOTCH1, NOX3, NOXA1, NOXO1, NPAS1, NPAS2, NPAT, NPC1, NPDC1, NPEPL1, NPEPPS, NPHP3, NPHP4, NPM1, NPNT, NPPA, NPR3, NPRL2, NPRL3, NPTN, NPY2R, NQO1, NQO2, NR0B2,
NR1D1, NR1H2, NR1H3, NR1I2, NR2C1, NR2C2, NR2C2AP, NR2F1, NR2F2, NR2F6, NR3C1, NR3C2, NR4A1, NR4A2, NR4A3, NR6A1, NRAP, NRBF2, NRCAM, NRDC, NRDE2, NRF1, NRG4, NRIP2, NRL,
NRN1, NRP1, NRROS, NRXN3, NSA2, NSD2, NSD3, NSDHL, NSF, NSFL1C, NSL1, NSMCE1, NSMCE2, NSMCE4A, NSRP1, NSUN2, NSUN4, NSUN5, NSUN6, NT5C, NT5C2, NT5C3A, NTF3, NTMT1, NTMT2,
NTN3, NTNG2, NTPCR, NUB1, NUBP1, NUBP2, NUBPL, NUCB2, NUCKS1, NUCLEOLIN, NUDCD1, NUDCD3, NUDT1, NUDT13, NUDT16, NUDT17, NUDT18, NUDT2, NUDT3, NUDT5, NUDT6, NUDT9, NUF2, NUFIP2, NUGGC,
NUMA1, NUMB, NUP107, NUP133, NUP153, NUP155, NUP160, NUP188, NUP205, NUP210L, NUP37, NUP43, NUP58, NUP62, NUP85, NUP88, NUP93, NUPR1, NUTF2, NUTM1, NVL, NWD1, NXF1, NXPE2, NXPE4,
NYAP1, OARD1, OAS1, OAZ1, OAZ3, OBSL1, OCIAD1, OCRL, ODAD1, ODAD3, ODAM, ODC1, ODF2, ODF2L, ODR4, OFCC1, OFD1, OGA, OGDH, OGFOD2, OGFRL1, OGG1, OGT, OLA1, OMA1,
OMG, ONECUT2, OPA1, OPA3, OPN3, OPRL1, OPTN, OR10G9, OR13G1, OR14A16, OR14A2, OR1C1, OR1E1, OR1K1, OR2C1, OR4K13, OR4X2, OR51A7, OR51S1, OR52H1, OR52M1, OR5D3, OR6B1, OR6C6, OR6F1,
OR6K3, OR6K6, OR9Q1, ORAI1, ORAI2, ORC1, ORC2, ORC3, ORC4, ORC5, ORC6, ORMDL1, ORMDL3, OS9, OSBP2, OSBPL10, OSBPL11, OSBPL1A, OSBPL3, OSBPL6, OSBPL7, OSCAR, OSER1, OSGEP, OSGIN2,
OSR2, OSTC, OSTF1, OTP, OTUD1, OTUD4, OTUD5, OTUD6B, OTULIN, OTX2, OVOL1, OVOL2, OXCT1, OXLD1, OXNAD1, OXR1, OXSR1, OXTR, P2RX4, P2RX5, P2RY10, P2RY11, P2RY12, P3H1, P3H3,
P4HB, P4HTM, PA2G4, PAAT, PABIR1, PABPC1, PABPC4, PABPN1, PACSIN2, PAFAH1B1, PAFAH1B2, PAFAH1B3, PAFAH2, PAGR1, PAH, PAICS, PAIP2, PAK1, PAK6, PALD1, PALM2AKAP2, PALMD, PAM, PAN2, PAN3,
PANK2, PANO1, PANX1, PAOX, PAPLN, PAPOLA, PAPOLG, PAPSS1, PAPSS2, PAQR7, PAQR8, PARD3, PARD3B, PARD6A, PARK7, PARL, PARN, PARP10, PARP12, PARP14, PARP15, PARP16, PARP2, PARP3, PARP4,
PARP6, PARP9, PARPBP, PARVA, PARVB, PASK, PATJ, PATL1, PATZ1, PAWR, PAX8, PAXBP1, PAXIP1, PAXX, PBK, PBX1, PCBP1, PCBP2, PCBP3, PCBP4, PCCA, PCDH1, PCDH9, PCDHA5, PCDHB1,
PCDHB14, PCDHGA3, PCDHGA6, PCDHGC3, PCED1B, PCGF1, PCGF2, PCIF1, PCK1, PCK2, PCLAF, PCM1, PCMTD1, PCMTD2, PCNA, PCNP, PCNT, PCNX3, PCNX4, PCOLCE2, PCSK4, PCSK5, PCSK6, PCSK9, PCYT2,
PDCD10, PDCD2L, PDCD4, PDCD6, PDCD6IP, PDCL3, PDE11A, PDE12, PDE1C, PDE4B, PDE4C, PDE4D, PDE5A, PDE6A, PDE6D, PDE7A, PDE8A, PDE9A, PDF, PDGFA, PDGFC, PDGFRA, PDGFRB, PDGFRL, PDHX,
PDIA2, PDIA4, PDIA6, PDIK1L, PDK3, PDLIM1, PDLIM2, PDLIM3, PDLIM7, PDP1, PDPK1, PDRG1, PDS5B, PDSS1, PDSS2, PDXDC1, PDXK, PDZD11, PDZD2, PDZD7, PDZK1IP1, PDZRN3, PEA15, PEAK1, PECAM1,
PECR, PEDS1, PEDS1-UBE2V1, PEF1, PEG3, PELI1, PELI3, PEMT, PER1, PEX1, PEX10, PEX11A, PEX11B, PEX11G, PEX12, PEX13, PEX14, PEX16, PEX19, PEX26, PEX3, PEX39, PFAS, PFDN1, PFDN4,
PFDN5, PFKFB3, PFKFB4, PFKL, PFKM, PFKP, PFN1, PFN3, PGAM1, PGAM5, PGAP3, PGAP4, PGAP6, PGBD1, PGBD3, PGBD4, PGD, PGGT1B, PGK1, PGLS, PGM2, PGM3, PGP, PGRMC2, PGS1,
PHACTR2, PHACTR4, PHAF1, PHAX, PHC1, PHC2, PHC3, PHF1, PHF11, PHF12, PHF13, PHF14, PHF19, PHF20L1, PHF21A, PHF21B, PHF23, PHF5A, PHF7, PHGDH, PHGR1, PHIP, PHKA2, PHKB, PHKG2,
PHLDA1, PHLDA2, PHLDB1, PHLDB3, PHLPP1, PHOSPHO2, PHPT1, PHRF1, PHTF2, PHYKPL, PI4K2B, PI4KA, PIAS1, PIAS2, PIAS3, PIAS4, PICALM, PICK1, PIERCE1, PIERCE2, PIEZO1, PIEZO2, PIGB, PIGC, PIGG,
PIGL, PIGM, PIGN, PIGO, PIGP, PIGQ, PIGR, PIGS, PIGT, PIGV, PIGW, PIGX, PIGZ, PIH1D2, PIK3AP1, PIK3C2A, PIK3C2B, PIK3CA, PIK3CB, PIK3CG, PIK3R1, PIK3R2, PIK3R3, PIKFYVE, PIM1,
PIM3, PIMREG, PIN1, PINK1, PINX1, PIP4K2A, PIP4K2B, PIP4P1, PIP5K1A, PIP5K1B, PIPOX, PISD, PITHD1, PITPNB, PITPNC1, PITPNM1, PITPNM2, PIWIL1, PIWIL2, PIWIL4, PJVK, PKD1, PKD2, PKHD1L1, PKIA,
PKIB, PKM, PKMYT1, PKN2, PKNOX2, PKP2, PKP3, PKP4, PLA2G12A, PLA2G2A, PLA2G4B, PLA2G7, PLAA, PLAAT2, PLAAT3, PLAC8, PLAGL1, PLAGL2, PLAUR, PLCB1, PLCB4, PLCG2, PLCXD2, PLD3, PLD6,
PLEC, PLEK, PLEK2, PLEKHA1, PLEKHA2, PLEKHA3, PLEKHA5, PLEKHA6, PLEKHA7, PLEKHA8, PLEKHB2, PLEKHD1, PLEKHF2, PLEKHG1, PLEKHG2, PLEKHG3, PLEKHG5, PLEKHH1, PLEKHJ1, PLEKHM1, PLEKHN1, PLGRKT, PLIN4, PLK1, PLK2,
PLK3, PLLP, PLOD2, PLPBP, PLPP2, PLPP3, PLPP5, PLPP6, PLPPR1, PLS1, PLSCR1, PLSCR2, PLXDC1, PLXNB2, PLXNC1, PMAIP1, PMEL, PMF1, PMM2, PMPCB, PMS1, PNISR, PNKD, PNO1, PNOC,
PNP, PNPLA1, PNPLA6, PNPLA8, PNPT1, PNRC1, PNRC2, POC1B, POC1B-GALNT4, POC5, PODXL2, POFUT1, POFUT2, POFUT3, POFUT4, POGLUT2, POGZ, POLA2, POLB, POLD1, POLD2, POLD3, POLDIP3, POLE, POLE3,
POLG, POLG2, POLH, POLI, POLL, POLM, POLQ, POLR1C, POLR1D, POLR1F, POLR1G, POLR1H, POLR2A, POLR2E, POLR2F, POLR2I, POLR2J3, POLR2K, POLR3A, POLR3B, POLR3C, POLR3D, POLR3E, POLR3G, POLR3GL,
POLR3K, POLRMT, POMGNT1, POMK, POMP, POMT1, POP1, PORCN, POTEF, POU2AF1, POU2F1, POU2F2, POU6F1, PPA1, PPA2, PPAN, PPARA, PPARGC1B, PPAT, PPCDC, PPCS, PPDPF, PPFIA2, PPFIA3, PPFIBP2,
PPHLN1, PPIC, PPID, PPIE, PPIF, PPIG, PPIH, PPIL3, PPIL4, PPIL6, PPIP5K2, PPL, PPM1A, PPM1B, PPM1D, PPM1J, PPM1K, PPM1L, PPOX, PPP1CA, PPP1CB, PPP1R10, PPP1R12B, PPP1R12C, PPP1R13B,
PPP1R13L, PPP1R14B, PPP1R15B, PPP1R16A, PPP1R16B, PPP1R18, PPP1R1B, PPP1R2, PPP1R26, PPP1R27, PPP1R35, PPP1R36, PPP1R37, PPP1R3D, PPP1R3E, PPP1R7, PPP1R8, PPP1R9B, PPP2CA, PPP2R1A, PPP2R2A, PPP2R2D, PPP2R5A, PPP2R5B, PPP2R5C,
PPP2R5E, PPP3CB, PPP3CC, PPP3R1, PPP4C, PPP4R2, PPP4R3A, PPP4R3B, PPP4R3C, PPP5C, PPP6C, PPP6R1, PPRC1, PPT1, PPTC7, PPWD1, PQBP1, PRADC1, PRAF2, PRCC, PRCP, PRDM1, PRDM10, PRDM11, PRDM15,
PRDM2, PRDM4, PRDM5, PRDM9, PRDX1, PRDX2, PRDX4, PRDX5, PRDX6, PREB, PRELID1, PRELID2, PRELID3A, PRELID3B, PREX1, PRH1, PRICKLE1, PRICKLE4, PRIM1, PRIM2, PRIMPOL, PRKAA1, PRKAB1, PRKAB2, PRKACB,
PRKAG1, PRKAR1A, PRKAR2A, PRKCD, PRKCE, PRKCH, PRKCI, PRKCQ, PRKCSH, PRKCZ, PRKDC, PRKG1, PRKG2, PRKN, PRKRA, PRKRIP1, PRMT1, PRMT2, PRMT3, PRMT5, PRMT6, PRND, PRNP, PROB1, PROKR1,
PROM2, PROS1, PROSER1, PROSER2, PROSER3, PROX1, PRP4K, PRPF18, PRPF19, PRPF38A, PRPF38B, PRPF39, PRPF4, PRPF40A, PRPF40B, PRPF6, PRPSAP1, PRR11, PRR12, PRR14L, PRR15, PRR15L, PRR23B, PRR3, PRR34,
PRR4, PRR5, PRR5L, PRRC2A, PRRC2C, PRRG2, PRRG4, PRRT2, PRSS12, PRSS2, PRSS22, PRSS23, PRSS27, PRSS35, PRUNE2, PRX, PRXL2B, PRXL2C, PSCA, PSD, PSD3, PSD4, PSEN1, PSENEN, PSG1,
PSIP1, PSMA1, PSMA2, PSMA3, PSMA4, PSMA5, PSMA6, PSMB1, PSMB10, PSMB3, PSMB5, PSMB6, PSMB7, PSMB9, PSMC1, PSMC2, PSMC3, PSMC3IP, PSMC4, PSMC5, PSMC6, PSMD1, PSMD11, PSMD12, PSMD13,
PSMD14, PSMD3, PSMD4, PSMD5, PSMD7, PSMD8, PSMD9, PSME1, PSME2, PSME3IP1, PSME4, PSMG1, PSMG2, PSORS1C1, PSORS1C2, PSPC1, PSTK, PSTPIP1, PSTPIP2, PTAR1, PTBP1, PTBP3, PTCD1, PTCD2, PTCD3,
PTCH1, PTCHD4, PTDSS1, PTDSS2, PTEN, PTER, PTGDR, PTGES2, PTGES3, PTGFRN, PTGR3, PTHLH, PTK2, PTK2B, PTK6, PTMA, PTOV1, PTP4A2, PTP4A3, PTPA, PTPDC1, PTPN11, PTPN12, PTPN13, PTPN14,
PTPN21, PTPN23, PTPN3, PTPN4, PTPN6, PTPN9, PTPRB, PTPRC, PTPRE, PTPRF, PTPRG, PTPRH, PTPRK, PTPRM, PTPRO, PTPRQ, PTPRR, PTPRU, PTPRZ1, PTRH2, PTRHD1, PTTG1IP, PUF60, PUM1, PUM2,
PUM3, PURA, PURB, PUS1, PUS10, PUS3, PUS7, PUSL1, PVALEF, PWP1, PWWP2A, PWWP3A, PXMP2, PXMP4, PXN, PXYLP1, PYCR1, PYCR2, PYCR3, PYGB, PYGL, PYM1, PYROXD1, PYROXD2, PYY,
QARS1, QDPR, QKI, QNG1, QPCTL, QPRT, QRICH1, QSER1, QSOX1, QSOX2, QTGAL, QTMAN, QTRT2, R3HDM1, RAB10, RAB11A, RAB11FIP4, RAB14, RAB18, RAB19, RAB1A, RAB1B, RAB20, RAB24, RAB25,
RAB26, RAB27B, RAB28, RAB2A, RAB30, RAB32, RAB33A, RAB35, RAB39A, RAB3GAP1, RAB3GAP2, RAB3IL1, RAB40B, RAB43, RAB4A, RAB4B, RAB5A, RAB5B, RAB5C, RAB5IF, RAB7A, RABAC1, RABEP1, RABEP2, RABEPK
